# PATZ1

Organism: Homo sapiens
Source: Harmonizome dataset Pathway Commons Protein-Protein Interactions
Set type: interacting protein
Association: protein-protein associations from low-throughput or high-throughput protein-protein interaction data
Measurement: association by data aggregation

POZ (BTB) and AT hook containing zinc finger 1. The protein encoded by this gene contains an A-T hook DNA binding motif which usually binds to other DNA binding structures to play an important role in chromatin modeling and transcription regulation. Its Poz domain is thought to function as a site for protein-protein interaction and is required for transcriptional repression, and the zinc-fingers comprise the DNA binding domain. Since the encoded protein has typical features of a transcription factor, it is postulated to be a repressor of gene expression. In small round cell sarcoma, this gene is fused to EWS by a small inversion of 22q, then the hybrid is thought to be translocated (t(1;22)(p36.1;q12). The rearrangement of chromosome 22 involves intron 8 of EWS and exon 1 of this gene creating a chimeric sequence containing the transactivation domain of EWS fused to zinc finger domain of this protein. This is a distinct example of an intra-chromosomal rearrangement of chromosome 22. Four alternatively spliced transcript variants are described for this gene. [provided by RefSeq, Jul 2008] (NCBI Entrez Gene Database, 23598)

Genes (182):
ALYREF, AR, ASPH, BACH1, BACH2, BCL6, C19orf53, CAPRIN1, CCDC59, CIRBP, CNBP, CPSF6, CPSF7, CSDE1, DAZAP1, DDB2, DDX1, DDX18, DDX3X, DDX5, DDX55, DIS3, DIS3L2, DNAJC9, DTYMK,
DUS3L, EHHADH, EIF4H, ELAVL1, ERI1, EWSR1, EXOSC7, FBL, FUBP1, FUBP3, FUS, G3BP1, G3BP2, GEMIN5, GRSF1, GTF2I, H1-0, H1-2, H1-5, H4C6, HDLBP, HMGB1, HMGB2, HMGB3, HNRNPA0,
HNRNPA1, HNRNPA2B1, HNRNPA3, HNRNPAB, HNRNPC, HNRNPD, HNRNPDL, HNRNPH1, HNRNPK, HNRNPL, HNRNPLL, HNRNPM, HNRNPR, HNRNPU, HSPA8, HSPA9, IGF2BP1, IGF2BP2, IGF2BP3, KHSRP, LIN28B, LRPPRC, LRRC59, LSM1, LSM2,
LSM3, MAP4, MARK2, MGME1, MITF, MOGS, MPG, MRPS2, MRPS23, MSH2, MSH6, MTREX, NAA38, NONO, NRF1, NUCLEOLIN, PABPN1, PARP1, PATL1, PCBP1, PCBP2, PECR, PEG10, PNKP, POLR1C,
POLR2E, POLR3A, POLR3C, POLRMT, PRKAR1A, PRKDC, PSPC1, PTBP1, RAMAC, RBM14, RBM19, RBM3, RBM39, RBM42, RECQL, RFC1, RNASEH1, RNF4, RNMT, RPL17, RPL23, RPL23A, RPL24, RPL26, RPL31,
RPL35, RPL36A, RPL38, RPL8, RPS10, RPS11, RPS14, RPS23, RPS24, RPS25, RPS26, RPS3A, RPS4X, RPS4Y2, RPS6, RPS7, RPS9, RTCB, RTRAF, SFPQ, SLIRP, SND1, SNRNP200, SOX2, SRP14,
SRP9, SRSF2, SRSF3, SRSF4, SRSF5, SRSF7, SSB, SSBP1, STRAP, SUB1, SYNCRIP, TAF15, TARDBP, TFAM, THRAP3, TIA1, TIAL1, TMEM214, TP53, TRMT112, TRMT6, TRMT61A, U2AF1, U2AF2, USP10,
XRCC1, XRCC5, XRCC6, XRN2, ZC2HC1A, ZC3H15, ZNF787

Link: http://www.ncbi.nlm.nih.gov/gene/23598
